Set: KDM1A (part 2 of 3)
Species: Homo sapiens
Database: Harmonizome dataset ENCODE Transcription Factor Targets
Description: lysine (K)-specific demethylase 1A. This gene encodes a nuclear protein containing a SWIRM domain, a FAD-binding motif, and an amine oxidase domain. This protein is a component of several histone deacetylase complexes, though it silences genes by functioning as a histone demethylase. Alternative splicing results in multiple transcript variants. [provided by RefSeq, Apr 2009] (NCBI Entrez Gene Database, 23028)
Link: http://www.ncbi.nlm.nih.gov/gene/23028
Set type: transcription factor
Association: target gene-transcription factor associations by binding of transcription factor near transcription start site of gene
Measurement: transcription factor DNA-binding by ChIP-seq

Genes, continued:
DAZAP1, TXNL4B, SEH1L, PRMT5, SLC71A2, TAF6L, CEP78, IFT46, PNPLA2, KLHL22, FOXN2, DCAF4, PLPBP, CETN4P, HBA1, ABHD2, UBASH3A, PDIA6, STX16, ZNF837, GK5, PNO1, RAB3IP, ALDH1A1, CIP2A,
ALG2, TOMM5, CNPY4, MAP3K6, RNF183, NDUFAB1, SNORA50C, XPO5, RMDN3, IZUMO4, CDC26, NCOA2, SMARCA1, ARPP19, ZNF442, PIP4P2, ZNF195, MIR4666A, NTPCR, UPF2, BAG2, PIK3IP1, RPS4X, AP3M2, PLXNB2,
RIPK2, FSD1L, SPI1, SLC16A6, LRP2, ASCC3, CFL1P1, HIPK3, THAP9, SNAP29, CCDC34, RAP1A, ADD1, QTRT2, ATP5F1E, MED29, CCDC69, TYW3, EPB41L4B, SQLE, MIR623, MBOAT4, SPRED3, BARHL1, AVL9,
LNPEP, AURKAIP1, PDS5A, MIR589, SIVA1, ADIPOR2, CATSPERZ, MYL4, DYNC2H1, MAVS, ZCCHC3, STOX1, LOC643770, C2CD2L, SNORD93, EME2, RBM12B-AS1, CKAP5, ID3, TRIP4, MIR3188, INPP5F, DPCD, EID2, ABITRAM,
YBX1, RNF114, CRPPA, ETS2, FMC1, EMC6, PROK1, SFN, SLC25A37, CYB561D1, ING1, AP1M1, TOP6BL, LOC728730, CLPTM1, NCS1, TRIM32, CAMSAP2, MIR4795, VTN, DIABLO, OCIAD1, PLCXD2, ARRB2, RELL2,
DDX59, LOC642236, NUDT17, EXOC4, C11orf71, NR2C2AP, PPP1R3G, CEP170, GGACT, SMC2, CENPO, ADNP, VPS35L, B3GALNT2, KLHL15, ACBD5, CDC40, TESPA1, ANKRD13D, TRIM13, E4F1, RPL37A, PLEKHJ1, IGSF3, JARID2,
FRG1, PHKA2, SPEN-AS1, NEDD8-MDP1, HDHD2, SPHK1, CCNB1IP1, FNBP1, MOV10, SLAMF6, HES1, FABP5P3, UBA3, PDK1, SLC35D1, TUSC3, CD68, CDK1, COMMD5, GART, RNF169, GTF3C1, TWF2, KRTAP10-6, SPHK2,
RAB4B-EGLN2, ODC1, ARPC5, GLRX, THOP1, SLX4IP, DMTF1, MIR3160-2, PDXK, BEND7, TPPP3, ANKRD63, PPDPF, UBE2G1, CCNG1, TJP1, WDR43, FNTA, TMEM231, GPN1, ARMC2, ZCCHC10, PCTP, CLCN7, ALS2,
LIPC, SPIDR, RBM7, PROZ, BCL2L11, TOR1B, MMP24, C1orf116, SETD7, COQ8B, PLTP, RIMS3, ZNF764, HSPG2, OSGEP, CLDN23, PDE8A, TRIM34, ARMCX3, SOX18, LDAF1, ABHD15, RB1CC1, ATG14, DNPH1,
PPP4R3B, SPTY2D1, TP53BP1, CKAP2, HARS1, TMEM184A, EDC4, PIP5K1A, MTHFS, GGPS1, ADCK2, COPS2, PHC1, C11orf65, DHX57, FBXO17, CSNK1A1, DUSP13B, NCDN, KISS1R, METTL5, STXBP3, FYN, SRSF9, SNORD50B,
SHISA7, CLEC11A, YES1, SPDYC, ATM, NDUFAF8, PIN4, KPNA2, GPS2, MFSD2B, CWC15, TMEM212, CD59, MUS81, CPXM1, PAX6-AS1, S100A11, TGFB2, PRMT3, SNORA4, TMEM120B, SNRNP48, MIR200C, FANCF, SFXN5,
GPKOW, HSD11B1L, AGPAT4, DLEU1, UBXN10, MIR611, ANKIB1, SLC12A5, UTP18, NFKB1, DEDD, ANKRD50, LOC100506368, REST, MIR645, CDC14A, TMEM263, ZNF598, GIN1, ZNF181, AQP10, ACVR1B, HCST, C11orf21, VDAC2,
SLC17A7, TRMT13, MCU, RAPGEF6, OSGIN2, BMS1, SSPOP, PSMA3-AS1, GPBP1L1, ATP5IF1, APAF1, IER5, ATG101, INHBE, MED7, MIR4756, SARS1, SAYSD1, MIR3667HG, PODXL, DUSP28, ATP6V0E2, CITED4, PRKX, SNX29,
RRM2B, ZFYVE28, USP5, TFCP2, ADPRS, AMHR2, CNDP2, STYK1, APOL2, UBQLN4, DCUN1D4, POLR2L, EFHB, GLE1, NDUFA11, HCN3, ZNF410, TMEM14C, IL10RB, TCHP, ETHE1, CSTPP1, REX1BD, MRPS33, KLHL40,
SF3A2, SIGLEC17P, DHCR7, NQO1, GTF3A, GOLGA4, HDGF, RASL11A, RABEPK, MSN, MIR3913-1, JAG2, PLSCR1, H1-3, EID1, KDM3A, IFI16, FBXL12, PIGB, ARAP1, POLD1, SFXN1, CHP1, RHPN1, EEF2K,
MACROD1, PRPF39, MIR103A2, RNF31, MIR4505, NEK7, HAUS6, GADD45A, CDC42EP4, MYO18A, SEC23A, WNT2B, AKTIP, GNG5, WDR47, EXOC2, SDHAF4, ZFPM2, MBD2, NXT1, SH3GLB2, COL8A2, MED10, MRPL37, ZNF76,
TMEM245, NATD1, MRPS30, ACBD6, DYRK1A, SEPTIN9, SNORD42A, UGDH, CORO2A, C8orf33, ATPAF2, HAUS2, DEFB132, CATSPERG, SERPINB1, MCTS1, DEFB133, BBS12, MIR548AD, TMEM131, ALDH2, P2RY6, RICTOR, SCAF8, TCF12,
ADAM8, ORAI1, SLC43A3, THEMIS2, ZFYVE21, ZNF18, IPO8, POLR3B, ANXA6, PRELID3A, OSTCP1, MIR1293, AIFM1, HSD17B11, CLK4, SLC9D1, BCL7B, PNPLA6, ZC3HAV1, PIGY, SRSF10, CIMIP6, UGGT2, LTBR, CDC34,
ADAR, ADAMTSL5, KBTBD2, KLF6, MPI, NDUFA3, USP7, HSPBAP1, MAP1LC3C, IRX5, RBM19, DGCR8, OLA1, GGN, CNN1, CTSL, TMEM167B, BLTP2, DYNLL2, HMGXB3, MIR17HG, POLR2I, ARHGEF16, TMEM158, RNU4ATAC,
H3-3A, FBXL17, APIP, PTCH2, TTBK2, CHRM1, POU6F1, PYGM, GALNT7, DNAJC18, RNF217-AS1, SYNJ2, ZDHHC3, MSS51, CFAP36, NAA15, KMT2A, SSBP1, ZNF395, AAGAB, RAB6B, TRAP1, PROS1, OXTR, TAX1BP3,
CCDC150, PAQR7, CTPS2, TGFBRAP1, CDCA8, ANO8, MIR4779, MIR4470, GNPTAB, ZSWIM6, RTN4, DNAJC1, AP3B2, RDH10, RGS2, AGFG2, SLC9A2, RPL39, CCNE1, PCYOX1L, EMC1, ZFP62, ELL3, ZNF219, TUBA4B,
SNORA15, MAP7, AANAT, MIR3189, ARID3A, RRAGC, PPP1R14B, BBS5, HNRNPDL, SHF, ZNF467, SLC37A4, PKM, INPPL1, FAAP24, EGR2, CCT8, SEC61B, FBXO5, RNASE1, ARRDC1, TERF2, BOLA3, ID1, GPR180,
MACROH2A1, TES, TUBB3, EFHC1, AHI1, CACNA1F, UTP14A, BOLA3-DT, PAFAH1B3, TMEM222, TRIOBP, NCEH1, ILRUN, SNORD104, NDUFA5, NBEAL2, TNPO2, SAFB, LAMTOR4, STK38, PPP6C, INTS4, AHI1-DT, H2BC20P, MIR3618,
ZBTB37, ME2, TEC, ZNF252P-AS1, LOC401052, EIF4G2, NDFIP2, YWHAB, DNMBP, GANC, SLC75A1, VAPA, DYSF, TPTEP1, PYDC1, PAPSS1, KRAS, H3-3B, TTYH3, ZDHHC12, FAM161B, BDNF-AS, ZBTB6, RETSAT, METTL3,
POMGNT2, RRP7A, HEMK1, ZFYVE9, LSM14A, ZFPL1, ZNF3, PANX1, LIMD1, PAK1IP1, GTF2F2, ASF1B, ELAPOR2, MBOAT1, RPS5, HVCN1, COX18, PRPF38A, SMPD2, SPPL2A, MORF4L2, NBPF15, GABPB2, LY6E-DT, SNORD38A,
UBL7, AP3S2, ZNF593, SGMS1, TMED4, TMEM107, PPP2R3C, GIPR, PRKAA1, ABHD18, PGC, CEBPG, AGPAT3, VPS26A, SYNJ2BP, NSMCE4A, CHRNA5, SP8, DHDDS, LOC283335, BRAP, OXCT1, SNORD101, FOSL2, RWDD2A,
DDRGK1, IFT43, APPBP2, CTTN, TMEM242, RELA, KIFC3, NCKAP1L, RYBP, HEYL, RPL15, SSR4, ZHX1, MIR484, ZNF783, TTLL6, C17orf58, LZTR1, SLC25A12, SSX2IP, MIR4521, CHCHD7, OGDHL, PSMD8, ZNF786,
MARK2, TIMM9, SF1, NUP153, RYR1, SEPTIN8, ITGA2B, NAP1L1, JUN, CALU, SLC25A4, NUP210, POLD3, WIPF2, CHLSN, ANO1, AP3B1, OSBPL5, B3GNT5, KIF9, DYNLT2B, KLHL20, GNB2, HTATSF1, DMPK,
PSMD14, PTGES3, GNG3, RPGRIP1L, ARHGEF2, MIR4441, TCFL5, BNIP1, ZSWIM1, TEAD1, CISD2, TCIRG1, TBK1, SLC9A8, CEP20, LHFPL4, FCAMR, MRPL33, TAF1B, CMPK2, AKR1A1, GID4, CRYBB2P1, GPATCH11, ECHDC2,
EZH1, ZBED1, HNRNPK, CCNK, NCOA5, NCKAP1, SLC2A4RG, PTGDR2, YIPF6, NLK, RAB2A, BTN3A1, RPS6KA5, HILPDA, ASAH1, PUS10, WDR81, SNX11, PRICKLE3, CBLL1, C2orf15, H6PD, ARHGEF11, OGT, CCL27,
FCHO1, GPR20, CILP, WDR64, MAPRE2, RFC4, LNPK, AURKB, EIF5A, ZNF611, RPS12, APOO, SNORA16A, PEX16, L2HGDH, ADGRB3, COPB1, PIP4K2C, OTUB1, SPATS2, CHORDC1, MIR4659B, WASHC4, NFKBIL1, H2BC26,
ICA1L, ZNF446, AUH, SLC35A2, USP38, KDM4D, MTHFD2, CCN1, ZNF142, EXO1, POLE3, ZCCHC8, TMCO6, CASP7, FBXL19-AS1, SNRNP25, SUV39H2, PDCD2, BBOF1, GLA, PDCL, ARTN, SUOX, FEN1, TMEM160,
NPPA-AS1, ERCC6L2-AS1, MDH2, ANXA7, MIR4690, AIM2, SYT3, ESD, JOSD1, PNMT, PRSS21, SERINC2, ELAC1, KCNE2, TLNRD1, PDIA4, SKA2, RBM12B, RBBP5, PAN3, LARS2, CNOT7, MIRLET7I, USP28, TMEM102,
MAP3K11, KCNH2, MED27, DTWD2, CAMK2N1, TMEM184C, RANBP6, LOC286367, CMC4, SLC34A3, ZC3H13, KIF5A, POLR3G, COPS4, LSM5, PLXNB3, FKBP1A, FAM47E, NRAS, CPEB3, RAB29, COA4, LCOR, CASTOR1, ST7-OT4,
TCEA3, ASPH, KLC1, MLKL, BAD, RSU1, OSTF1, GUCY2EP, GTSF1, RNF34, ITGB3, CD99L2, ANGPTL6, FBXO48, ZNF2, PSTPIP2, ASAP3, SECISBP2L, ZNF556, AP5S1, KLF3, FLCN, PCCB, DCBLD2, AFDN-DT,
ARHGAP45, RIPOR3, NUSAP1, SMIM14, AQR, RNASET2, MIR3646, ZNF335, GOSR1, ACOT9, TICAM1, SOD1, ZNF431, WDR87, ATP7A, KIAA0319L, ACTR6, BNIP2, MED13, OXLD1, PKP3, DNM1, ELOF1, LOC100506746, PAIP1,
IFTAP, POFUT3, PLCB3, CMPK1, C9orf85, TBX6, TRIAP1, FGF8, PEX13, SLC31A2, CFLAR-AS1, OSCAR, KLK1, HEATR5B, TSEN34, LRCH3, GPBP1, USP48, NOP16, DVL3, CREB3L2, MYCBP, SYNC, EARS2, AP1G1,
GTF2F1, HSPA4L, PNOC, CALM2, ZBED5, LENG1, P2RX6P, SLC8A2, MEA1, ZHX1-C8orf76, MTFR2, MAPK13, C4orf46, GSTCD, NR0B2, AATF, ATF6B, HSF1, COXFA4, BMP1, SREK1IP1, SLC25A45, TRIP10, MROH7, STPG1,
ACSL4, EML4, ADCK5, ATP6V0A2, CYBC1, LOC100505549, CENPC, MYLK3, PPM1H, GTF2I, PBX1, PIGX, FBXO11, STING1, NARS1, GRIK1-AS1, MIR92A1, SHBG, CPED1, BUD23, STK4, HCAR1, PPY, RBBP8, MAT2B,
ATP6V0CP3, MRPL50, DUS4L, TRIM23, LOC729506, SLC38A12, TBX18, ZWILCH, ANAPC2, ASPSCR1, FKBP7, CSGALNACT2, POLM, GDF15, EML6, KDM8, LINC00339, ESRRA, HBP1, SLC39A8, EIF5A2, PRKCD, PPP3CA-DT, ZNF565, SNORA6,
MRPL51, MRPS10, CDC7, EEF1AKMT1, KCTD9, MIR7-3HG, ZNF483, SCAND1, KCNC4, RHEB, GPATCH1, PADI4, ZNF326, MINDY3, ACBD4, RSAD1, GRIK5, MDN1, S100Z, DCUN1D3, ZBTB1, INTS8, STAG1, POLE4, HEY1,
TNRC6B, COCH, ATP10D, TMEM53, SNX3, DGCR11, FERMT3, KCNH4, ZBED11, CASKIN2, TPD52L1, CHN2, AFTPH, RDH11, C1orf226, MTPAP, SLC7A5, TMBIM6, MEGF9, DAPK3, TADA1, ARAF, SLC25A36, ZNF252P, STARD7,
FITM2, PHAF1, ABCB6, MEGF8, LIMS1, ZNF282, CASP6, HFE, CBLB, KLHL8, SLC25A38, DONSON, MRPL49, CEP57, KIF21A, EOGT, BRD10, IDI1, THAP2, CHCHD3, CETN3, ABHD14A-ACY1, SNAR-F, CBFA2T2, LINC00235,
WARS1, TXNL4A, ZNF366, EIF2D, UAP1, AUNIP, TRIB2, TAF15, ZFP36L1, MBTPS1, ITGAX, SEPTIN7, ATG3, PIGM, SNX16, RGS19, STYXL1, SLC35B2, TRIM4, LINC01465, ZNF341, DNAJC25, DBT, CD37, NUCB1,
DCLRE1A, RPS9, ACHE, GMPR2, MIR4754, CDK2AP2, SH3GL1, TMEM63A, LURAP1, ELAPOR1, SNORD1A, DDIAS, MRPS12, MESD, ZNF644, SERBP1, NFATC2, TSSK2, SP9, SORBS1, TLR5, CCDC107, FSD1, JUND, HUS1B,
EIF4H, ALLC, BRWD1-AS1, FAM124B, ZNF429, SNHG4, LAPTM5, H2AC25, KIF11, BTBD1, GGT7, CENPH, NDUFAF1, KIF15, KDM1B, TMEM17, PHKB, HELZ, MRI1, UNC13B, TOP1, SPAG4, BSG, OIT3, PPP6R1,
C2CD5, ACTR1A, ARF5, TRIM45, CD47, UBE2A, EPC2, SLU7, BTK, LOC391322, CSNK1G1, ANO6, CCDC47, ALDH3B1, TRIM41, LINC02897, CEP350, MIR20A, LETM1, DNAJB11, PLA2G12A, INTS14, RNF20, ADAM9, LOC644656,
ARHGEF19, MIR1908, CMC2, TMEM126B, TMEM191A, ANKRD13C-DT, ACTR1B, MIR22HG, MC1R, LYRM4, RFT1, SNRPA1, VAC14, ZSCAN25, TSPAN3, TLL2, MMD, MRPL32, CREB3, IFT88, PPP1R13L, LTAP1, MARCHF3, CLSPN, HIVEP2,
ZBTB20, LRP11, KIAA1586, RPUSD3, MRPS2, STAT3, EEIG1, GRK2, PPFIA3, CCDC8, SACK1A, SCAF1, UBE2L6, RAB39A, BTF3L4, TM9SF3, UMODL1-AS1, SMURF2, MPND, TTC9C, LGMN, SYMPK, GDE1, MIR1205, MED26,
RASA2, CTDSP2, SH3BGR, BRCA2, HES4, IRS2, ETV1, EVI2B, COLEC12, DAPK2, MARS2, HEXB, HCG11, DOCK11, MRM2, DDIT4, KCNC3, HYMAI, PNKP, FAT1, PFKL, RUFY3, PRCC, PRXL2B, DMXL2,
SNORA14B, SERPINB6, SESN2, UBL3, ARMC8, TMPRSS11F, CMTR1, DENND5A, URB2, C1orf216, ARHGDIA, POT1, KMT5B, SLC9B2, TMEM253, SMYD2, SIRT6, SMARCA5, AAR2, HOXB9, ACAD11, PIGN, KDF1, SRPK1, PGRMC1,
ZBTB18, PROCR, CLASP2, HECTD3, ZNF513, SMG7, DAD1, STX12, CAMK2A, RNF115, CDC16, UNC93B1, NCLN, ISOC1, SPMIP8, MIR223, STAMBP, DNAI7, DCP1B, PVT1, ACSM1, CEPT1, ITSN2, SLC10A4, ST3GAL5,
SNX24, ATXN7L2, ATXN7L1, GTF2E2, FANCG, ACYP2, ZBTB43, FBXO9, TSLIG3B, HPGD, ARHGAP21, ZNF169, NEK9, ENTREP3, WDR53, EXOSC10, RHBDD1, TRIM58, ATP1B1, PARS2, MBLAC2, BCRP2, SYNJ1, NRM, TMEM80,
MZF1, DNAI4, C10orf71, CEMIP2, CAPRIN2, SMAD5, OSGEPL1, SLC45A2, SLC25A21, TRAPPC2, SHMT2, MAD1L1, KCND1, DBP, ERI2, MIR210HG, KDM5B, TMEM33, MAF, THOC6, VEGFD, ANKRD11, ELOVL5, VPS45, SPOCD1,
NFYA, LPIN3, GAR1, TGIF2, KIAA1191, CINP, SON, PTGFRN, PLA2G6, KIF24, KLHL32, NAA30, APLF, BST2, HSPB1, THEM4, PDSS1, ATP6V1D, U2AF1, TRIM8, MIR4706, STXBP6, SLC25A33, DUSP16, AOPEP,
BLVRA, CAPN2, CHM, ACAD9, NAXE, TMEM100, TREML2, ZNF318, EGF, BORCS7, HLTF, MRPS23, TMEM14A, ETV3, FOXP1, SYNPO2L, RWDD1, MIR4792, CNOT1, DNAJC21, DYNC1LI1, IKBKB, CDC42SE1, STX11, RBMS2,
DIP2A, IRF6, LOC100129518, PDLIM7, PRR14, ZNF512, MGC16275, MIR4729, OPA1, DRC10, EIF2B2, VWDE, CGRRF1, SHLD1, FBXL6, ZNF100, WASF1, GSTZ1, CLHC1, SLC35E3, NPAS4, DICER1-AS1, UBN2, TBP, ATL1,
CCT2, ZNF280D, UBE2Q2P1, BSDC1, GRB10, SCAMP1, LTBP3, ZYG11B, ZBTB7B, SPATS1, AEN, ADAT2, DGLUCY, ZNF184, CENPE, TXNRD2, PRDX2, USP6NL, FLT3LG, WDR73, SNX25, SLC25A51, NDUFB6, PRELID2, MDH1,
IMPDH1, NEK8, SMC5, SF3B3, CXorf58, SDCCAG8, ZSCAN32, CSRNP1, PTPN9, PLOD1, BTBD10, ADAMTS14, NME3, LOC100129931, MIR3202-2, TTC13, METTL8, NAT10, ITGB1BP1, HYOU1, EEF1A1, LARGE2, CEP135, ESYT1, PRKCA,
SLC22A13, SNORD90, CLIC3, ACP5, ABCC4, RNF224, MRPL54, ASCC2, PA2G4P4, PLAU, ZFP69B, GABPA, NUDT7, TSLIG3A, ANXA2R, ECI2, SGSM1, PEX11B, PFKFB2, BEND3, LOC100507346, DEPDC5, EIF2S1, CHCHD4, PTPN2,
ZNF799, NUMA1, EEIG2, CPQ, TDG, PSMA3, SLC44A1, IL6ST, TBCK, BANP, ZNF646, AZIN1, AIP, HACL1, GYS1, NDUFC2-KCTD14, REEP3, CHST11, MRPL23, NAB2, CORO6, RBL1, PCBP1-AS1, PSD4, ILF2,
NRDE2, SNORA63, PRMT2, SEPTIN11, TTC32, ATXN2, SH2D5, CISH, GUCA1B, CCDC43, ZNF34, TMEM183BP, SH2D3A, GFPT1, THOC1, BPTF, SUPT5H, GOT1, RNASE7, ATG4C, PFAS, CCP110, SOCS4, AIFM3, ITM2A,
MTCL2, CCDC137, PLK3, EFHC2, CAP1, BPHL, LAMTOR2, VPS4A, RPTOR, OAZ2, TRMT5, TUBGCP2, LOC100131691, SNORA71D, DDX11, PRIM2, ATOX1, WSB2, SETD2, ZFP1, IQCN, ZSWIM3, NDRG2, CRK, FNDC11,
KLLN, NOTCH1, ARHGAP18, KRABD1, PIF1, STMN1, ZFAT, IGF2BP1, MAK, TRIR, TRDMT1, BSN-DT, WDR76, GTPBP4, PIKFYVE, FA2H, ZNF79, AP2S1, MIR4515, CNKSR1, ERC1, ITPRID2, YTHDF2, NDUFAF3, MLYCD,
SLC30A10, CEP97, SUGP2, DEPDC1, IL18RAP, RRBP1, CD58, RBM14-RBM4, SP4, COX20, MAPK14, RARB, PALS2, RPS27L, UNC45A, BEX4, ICMT, OAT, TMEM234, MIR3678, NUAK2, C8orf44, STK40, MAP4K5, CCDC126,
FGF2, C1orf122, MED20, RC3H2, SNORD78, TRMT6, CFL1, KIF13B, INPP5D, THAP7, HBG1, TAF1D, VPS13A, TP53, SIGMAR1, TEAD4, LAMTOR5, VAT1, LANCL2, ICOSLG, LEMD3, SLC52A3, PTP4A2, SZT2, POLR1H,
CD164, NOP53, TPP2, DHX29, ATP2B4, PROSER1, HTT-AS, ERCC1, ACTR5, CAPS2, ATP6V0B, DCAF6, BMAL2, GYPA, ERG28, TOB2, PRKAB2, ZNF253, ASB16-AS1, CTDSP1, RTL8A, KLHL17, PRMT1, ZNF587, ATP6V0A1,
OR52A1, KCTD5, KCTD3, NKRF, ZFYVE19, GDPGP1, LINC02716, DOK1, PSMA4, KLF16, PIAS1, H2AZ2, ALKBH2, ESPL1, TCAF1, TMEM183A, CCDC12, DMBX1, HSP90B1, ITPKA, CGB2, CPEB4, RRP1B, LCP2, MIR3613,
PAN2, PSMG4, LZTFL1, NUDC, OGFOD1, ASXL2, MIR933, PARP1, SMG7-AS1, ZMYM4, CAPRIN1, GPR63, PAFAH1B1, HSDL1, TOB1, TMEM208, GATD3, ST20-MTHFS, TRIM5, C3, TUBA1A, AKIRIN1, ASAP1, SLC40A1, ACSM4,
TXLNA, NDUFB11, HDDC2, MIR600HG, HCRT, SCARF2, BCAR3, CLDN11, NDUFC2, DOK4, SREBF1, RO60, TBKBP1, ZNF517, ZCCHC14, PNP, CNOT9, TMEM259, MYBPC3, USP49, ABRAXAS1, MMGT1, MIR202, PTK7, NUDT8,
N4BP2, SKA1, GRK4, FGGY, U2SURP, ARHGAP4, DALRD3, GNG10, COQ5, TSPAN31, SUGP1, OCA2, ABCA7, RABAC1, RAB5B, FNDC3B, ST20-AS1, TENT5A, ASNS, GNA12, JMJD1C, PIM2, ADAM33, NARF, NAB1,
LIG3, ARHGAP11A, EYA3, DKFZP434A062, RXRA, OSGIN1, TSEN2, RASGEF1B, DPP3, TAF6, FANCD2, CCM2, SPOP, PPP1R15A, GOLIM4, GALNT4, MIR4732, ARHGDIG, TMEM106B, NME6, CCDC169-SOHLH2, KMT2C, GRAP2, SNORD77, CLP1,
OAZ1, TUFT1, STRN3, ABCA15P, CALR, ZNF32, MDM2, APOBEC3C, ASB7, H3P6, LOC100288181, ALKBH7, SRP9, GABBR2, MIR335, MRPS25, C14orf180, INTS13, F11R, NHLH1, LCA5L, EIF4EBP1, MR1, SENP2, LRG1,
IQCF2, DUT, ARF3, PATL1, RRAS, DCUN1D2, LBH, LYPD4, MAML3, LSM1, ORC1, EGLN2, BAIAP2L1, TXNDC5, LINC02913, FSIP1, ADPGK, MGC12916, CD3D, SNAPC2, FGD1, NDUFS4, DRAM1, ZRANB3, GSDMD,
DCAF15, VPS35, ZNF451, ZNF784, DNAJC19, C6orf52, RMP64, FBXO3, NEDD8, GCAT, PJA2, ZNF212, XPO7, PHETA1, GLB1, MFSD1, ADARB1, LOC100129083, HCFC2, DNAJC13, MAP3K9, B4GALT5, MIER3, FAM20B, CBL,
CRY1, DIAPH3, LINC00482, DHX36, DEK, GPHN, SNORD2, SAC3D1, HLCS, LOC284080, ADTRP, BAZ1B, CTBS, LOC145783, RNF139, HAUS4, BAIAP3, ARHGAP12, PRXL2C, CCDC142, BAZ1A, OXA1L, FAAP100, ASH2L, LPCAT4,
FAM13A, ZNF664-RFLNA, H2BC4, NUFIP1, ZNF146, HERC1, HDDC3, C3orf80, DEF6, PAK1, CARNMT1, SCLT1, CHRAC1, KEL, HPRT1, KIF7, ANXA11, HMGA1, POLG, G3BP2, OPRL1, GEMIN8P4, COMMD2, GCN1, SPNS1,
L3MBTL1, TTLL5, MAN2C1, DHCR24, CEACAM22P, GABARAPL1, ZNF592, DICER1, EOLA1, RAD23B, MIR3650, KRTAP12-1, RNF141, FANCB, DMC1, MTA2, RABGAP1L, ABCC5, UBA6, ANKHD1, ABCB7, LINC00526, CCDC148, DCP2, RHAG,
IPCEF1, RBM23, ENY2, TP53I13, C14orf93, UHRF1, CSNK1G2, PLCL1, FUT4, LIPT2, USP53, SPOCK2, KLHL28, ZMYND8, RSPH3, LOC100506083, CASP3, PECAM1, SLC29A1, MIR3939, STRN, UHMK1, H2AC17, MIAT, PPIG,
CYP4V2, TARP, POLR2H, ADGRE5, ADK, ITPRIP, BROX, SEPTIN1, TRAFD1, CABLES2, SSBP2, SNW1, NRBF2, LRP4, COASY, SNORD87, PUDP, SPRING1, AKAP9, RNASE4, SMIM24, ZNF692, SNX33, RNF145, TYRO3,
SAMTOR, SOAT1, SNX1, DXO, CUL4A, NRSN2, DAAM1, DCTN2, CDK4, ACTC1, DOCK9, PPT1, CD200R1L, ATP1B2, SRXN1, CSDE1, SNTB2, SLC2A8, CKLF-CMTM1, AFF1, EIPR1, OSBPL2, USB1, WASF2, SYTL1,
MITF, FZD2, MRPL23-AS1, HPN, C12orf57, SRD5A3, MAP2K3, LIN28B, AFG1L, SLC11A2, MAP4K2, CAND2, GRB2, LRBA, FAM110A, EXOG, SLX4, MED17, CCR4, DNAAF1, ROCK2, SLC7A4, CMKLR1, SRSF3, ZNF823,
FOSB, ARID5B, USF1, LOC100133315, OMA1, ARFGEF1, ARFGAP2, SPATA2L, ANGPT1, SEC62, VBP1, DNAJC27, STK26, SMDT1, RPL10, KNL1, METTL27, AMPD2, DNAJC17, C18orf32, SARM1, TMOD1, ASS1, MECR, GRK5,
SDC2, GBP2, CDK5R1, ZNF621, MIR583, CHKB-CPT1B, NKTR, EMC7, CENPU, OR6S1, ANKRD28, MTURN, RSBN1, YPEL5, RPAP3, LHX4, TOP2B, HOOK3, FZD4, PDE3B, VAMP4, SNORD75, TRMT1L, PDCD6IP, UQCR11,
UBR4, RNF13, GTF2H1, SRP14, ACTB, RPL19, MIR3688-2, RETREG2, TMEM50B, MBD6, PABPN1, PGM2, RCOR2, SUMO3, MST1, VCF2, NUDT15, H1-10, RAB30, SYNGAP1, HJV, HELB, TECR, NECAP2, CARS1,
MIR3661, N4BP2L2, TMEM106C, FAF2, RNF2, IFI35, BRWD1, MOB1B, SLC25A20, PDRG1, ANKS6, MEIS2, FYCO1, MT2A, APOC4, IRAG1-AS1, HMGCL, GSS, ATE1, KLF14, LOC100131496, CSK, ELF1, DNAJB2, TOR3A,
ANKRD45, SPG21, P2RX3, PPM1L, NOL10, SASS6, HDAC7, MTIF3, TMEM101, ATP8A1, ATAD1, AMN1, TUBGCP5, VCL, FBXO46, PI4KA, AK4, CENPL, DKKL1, KEAP1, PSPH, KCNQ1OT1, PCM1, CENPS, FANCM,
ZNRF1, MIR1234, GEMIN8, ERCC2, PIP5K1C, HIVEP1, FAM162B, PUS7, SNHG5, CPA2, XKR7, TSHZ1, CIZ1, RCCD1, SERPINI1, ASCC1, CFL2, BNIP3L, ZNF668, USP22, VIPAS39, LETM2, TRMT1, IDH3A, BAGE5,
IL21R, COMMD1, NIPAL1, SS18L1, GFOD1, LMOD1, RHOQ, ERAP2, SNHG3, TEF, MIR145, COQ10A, ZNF346, ALDH4A1, PPP1R12A, KTI12, WDTC1, PRMT7, RCHY1, MRPL55, UBE2J1, APOC1, MIR1915, GALK1, PLEKHB2,
DUSP21, PTP4A1, CREB3L3, PTGDS, SAGE1, PLEC, COL9A3, METTL14, CLIC2, WDR19, RALB, IL10RA, CHMP2B, LATS1, WDR25, HSD17B7, GDAP2, VAMP5, UBTD2, ACTL6A, MAN1A1, OSBPL9, EMC9, GDPD3, CYP26A1,
HYKK, SACK1F, ZBTB5, WNK1, TOMM20, ACOX3, TNPO1, RAB2B, UBE2O, RUVBL2, LPIN1, SLC5A6, ZNF165, RPS11, CLCF1, EDF1, RHOBTB1, GOT2, KIAA1328, RBM43, SH3BP5, HSPB2-C11orf52, YWHAZ, CRYM, TF,
ZFR, MLF1, CDKN1B, STOML1, MTHFSD, ACAA1, LSM11, CA13, PGBD1, TMT1A, AKR1B15, KHDC1, RPL26, TMEM35B, SCNM1, PHOSPHO2-KLHL23, KYAT1, NAPG, DPP9, SLC25A23, ADAMTS3, DCTPP1, SKAP2, TMED2, CCDC18,
MIPOL1, CNN2, TXNDC2, SH2D3C, TRNP1, SLC12A9, PPP2R5A, CTCFL, STRADA, CCDC159, BUD31, CARMIL3, DUSP18, DLAT, WWC2-AS2, NSMF, MLANA, SYCN, B4GALT6, POP5, PPP2R5D, CABIN1, PAF1, RCC1, ACSL3,
MOB3A, FGFBP3, DTNBP1, NMT1, FOXO4, HSPB2, BAGE3, CXXC1, UBXN7, NOCT, SOAT2, CHID1, TUBB1, RPL10A, VEZT, SARNP, ZNF45, HPS6, TSC22D4, LOC100131564, EXTL1, AHCY, FAM216A, SRSF2, ARF4,
B3GALT4, NDUFV3, RESF1, MGST3, HABP4, R3HDM1, SNAR-G1, BRSK1, SNORA44, TSPAN32, MIR19A, FBXW8, TAF1, AP1AR, CDC73, EEA1, NELFA, IMPA1, KXD1, ARL5B, SGSH, CRBN, PSMA7, TM2D2, RFC1,
PGAM1, PLPPR2, PLEKHA8P1, STARD3NL, GSN, EDEM2, ISCU, TLCD5, CRNDE, FLJ21408, LAPTM4A, MPZL3, SMCO4, CDCA5, RNF40, LMAN2L, VMA22, KAT7, EIF4G3, DNAJC14, NRXN2, RNASEH2C, PYCR3, FKBPL, PMM1,
ANLN, SP140L, NFIC, SYAP1, BTRC, LGR5, ARF6, SUGT1, DGKI, CHEK1, HMGN1, IMMT, CDT1, LRRC40, UBE2D1, CLU, SYT10, RUSF1, LRRD1, CAT, UBALD1, CYB5R1, KBTBD7, ANKMY2, MFSD8,
PMF1, IDNK, GMEB1, RBM38, RMDN1, CCNF, SSNA1, PYROXD1, ZNF749, TAB2, MIR143, MEIS1, KLHL27, SCD, CLDN15, ZDHHC2, LTBP1, RNPS1, MBTD1, PCOLCE, SMIM20, MYBL2, LOC100131655, RILPL2, MRPS16,
MRPL57, NSD2, DRC8, IFT52, HNRNPUL1, CPPED1, ZDHHC24, ZNF445, ROR2, TP53INP2, GNAQ, CDK6, CTR9, TMEM239, USP46, LMTK3, NOP14, PDCD10, INO80C, WDR41, NUBP1, HSPA5, TRERF1, SUMF1, IL17RC,
POLR1G, STMP1, CCDC174, PEDS1, BMPR2, TNPO3, BLOC1S3, USO1, CHAF1A, HBQ1, FLJ22184, VTRNA1-1, FBXO2, C21orf91, GMPS, ATOSB, SKIL, TRUB2, PEX3, LAP3, ZNF251, MCM3AP-AS1, DNAJC6, MTDH, RITA1,
LYPLA2, SECTM1, SLC2A4, RTN4RL2, SLC7A6, ADGRD1, INIP, WDR44, RAP1GDS1, RREB1, AMACR, TPCN1, TNFRSF10B, PLEKHH1, DOC2GP, WHAMM, ARL17A, DENND1B, PHTF1, SRPK2, NR4A3, MIR4781, SMC4, CCT4, RPL35A
